# S-adenosyl-L-methionine transport

Organism: Saccharomyces cerevisiae S288C
Source: Gene Ontology annotations
Aspect: biological process
Evidence codes: IDA direct assay; IGI genetic interaction; IMP mutant phenotype

The directed movement of S-adenosylmethionine, S-(5'-adenosyl)-L-methionine, an important intermediate in one-carbon metabolism, into, out of or within a cell, or between cells, by means of some agent such as a transporter or pore.

Genes annotated directly (2):
- PET8 (Pet8p): involved in, IDA PMID:14609944; IGI with SAM1 PMID:14609944; IMP PMID:14609944
- SAM3 (bifunctional polyamine/amino acid permease SAM3): involved in, IMP PMID:10497160

Identifier: GO:0015805
Synonyms: S-adenosyl methionine transport; S-adenosylmethionine transport; SAM transport
Parent terms: is a sulfur compound transport
Child terms with annotated genes: S-adenosyl-L-methionine transmembrane transport (2)
